Curated Gene Ontology annotations of one organism
Evidence codes: IDA direct assay; NAS non-traceable author statement

extracellular region (cellular component, GO:0005576)
- INRPK1 (Receptor-like protein kinase): located in, NAS PMID:10949373

plasma membrane (cellular component, GO:0005886)
- INRPK1: located in, NAS PMID:10949373

anthocyanin-containing compound biosynthetic process (biological process, GO:0009718)
- 3GGT (Anthocyanidin 3-O-glucoside 2''-O-glucosyltransferase): involved in, IDA PMID:15842621

pigmentation (biological process, GO:0043473)
- 3GGT: involved in, IDA PMID:15842621

protein phosphorylation (biological process, GO:0006468)
- INRPK1: involved in, NAS PMID:10949373

hexosyltransferase activity (molecular function, GO:0016758)
- 3GGT: enables, IDA PMID:15842621

transmembrane receptor protein kinase activity (molecular function, GO:0019199)
- INRPK1: enables, NAS PMID:10949373

Organism: Ipomoea nil
